Organism: Bos taurus
Source: Gene Ontology annotations
Aspect: molecular function
Evidence codes: IEA electronic annotation

Genes annotated directly (1):
- IYD: enables, IEA

GO term: iodotyrosine deiodinase activity
Catalyzes the reaction: 2 iodide + L-tyrosine + 2 NADP+ = 3,5-diiodo-L-tyrosine + H+ + 2 NADPH. Note that this activity has only been demonstrated in the direction of 3-deiodination. 3-bromo-L-tyrosine and 3-chloro-L-tyrosine can also be used as substrates.
Identifier: GO:0140616
Parent terms: is a oxidoreductase activity, acting on X-H and Y-H to form an X-Y bond
